Organism: Caenorhabditis elegans
Source: WormCat

Genes (17):
- nmt-1 (Glycylpeptide N-tetradecanoyltransferase;putative glycylpeptide N-tetradecanoyltransferase)
- dhhc-7 (Palmitoyltransferase)
- dhhc-14 (Palmitoyltransferase)
- spe-21 (Palmitoyltransferase)
- dhhc-1 (Palmitoyltransferase)
- dhhc-12 (Palmitoyltransferase)
- dhhc-6 (Palmitoyltransferase)
- dhhc-10 (Palmitoyltransferase)
- fnta-1 (Protein farnesyltransferase/geranylgeranyltransferase type-1 subunit alpha)
- dhhc-9 (Palmitoyltransferase)
- fce-1 (CAAX prenyl protease 1 homolog)
- dhhc-8 (Palmitoyltransferase)
- dhhc-11 (Palmitoyltransferase)
- dhhc-3 (Palmitoyltransferase)
- fntb-1 (Protein farnesyltransferase subunit beta)
- dhhc-2 (Palmitoyltransferase)
- dhhc-4 (DHHC-types zinc finger protein;Palmitoyltransferase;Zinc finger DHHC domain-containing protein 4)

Category: Protein modification: lipidation
